Organism: Homo sapiens
Source: miEAA, miRTarBase mature

microRNAs (120):
hsa-miR-1236-3p, hsa-miR-1236-5p, hsa-miR-1262, hsa-miR-1266-5p, hsa-miR-1267, hsa-miR-1285-3p, hsa-miR-1291, hsa-miR-1293, hsa-miR-136-5p, hsa-miR-138-2-3p, hsa-miR-143-3p, hsa-miR-143-5p, hsa-miR-18a-3p, hsa-miR-196a-3p, hsa-miR-204-5p, hsa-miR-211-5p, hsa-miR-3120-5p, hsa-miR-3127-5p, hsa-miR-3173-5p, hsa-miR-3187-5p, hsa-miR-3616-5p, hsa-miR-3620-3p, hsa-miR-3622b-5p, hsa-miR-363-5p, hsa-miR-3664-5p,
hsa-miR-3667-3p, hsa-miR-367-5p, hsa-miR-3671, hsa-miR-3672, hsa-miR-3918, hsa-miR-3929, hsa-miR-4284, hsa-miR-4290, hsa-miR-4330, hsa-miR-4423-5p, hsa-miR-4433b-5p, hsa-miR-4438, hsa-miR-4478, hsa-miR-4483, hsa-miR-4518, hsa-miR-451b, hsa-miR-4522, hsa-miR-4639-3p, hsa-miR-4646-3p, hsa-miR-4659a-3p, hsa-miR-4659b-3p, hsa-miR-4667-3p, hsa-miR-4684-5p, hsa-miR-4691-5p, hsa-miR-4695-3p,
hsa-miR-4701-3p, hsa-miR-4755-5p, hsa-miR-4765, hsa-miR-4793-3p, hsa-miR-4795-5p, hsa-miR-483-3p, hsa-miR-5006-3p, hsa-miR-508-5p, hsa-miR-516a-3p, hsa-miR-516b-3p, hsa-miR-5189-5p, hsa-miR-5193, hsa-miR-519a-3p, hsa-miR-519b-3p, hsa-miR-519c-3p, hsa-miR-561-5p, hsa-miR-5693, hsa-miR-5694, hsa-miR-573, hsa-miR-607, hsa-miR-612, hsa-miR-623, hsa-miR-6499-3p, hsa-miR-6501-5p, hsa-miR-6510-3p,
hsa-miR-6512-3p, hsa-miR-6515-3p, hsa-miR-661, hsa-miR-6720-5p, hsa-miR-6734-3p, hsa-miR-6736-5p, hsa-miR-6741-5p, hsa-miR-6742-3p, hsa-miR-6745, hsa-miR-6752-3p, hsa-miR-6756-5p, hsa-miR-6766-5p, hsa-miR-6769b-5p, hsa-miR-6775-3p, hsa-miR-6776-5p, hsa-miR-6787-3p, hsa-miR-6792-3p, hsa-miR-6794-3p, hsa-miR-6795-3p, hsa-miR-6799-3p, hsa-miR-6817-3p, hsa-miR-6826-3p, hsa-miR-6830-3p, hsa-miR-6830-5p, hsa-miR-6832-3p,
hsa-miR-6849-3p, hsa-miR-6860, hsa-miR-6864-3p, hsa-miR-6865-3p, hsa-miR-6868-3p, hsa-miR-6873-3p, hsa-miR-6875-3p, hsa-miR-6887-3p, hsa-miR-6888-3p, hsa-miR-6894-3p, hsa-miR-7110-3p, hsa-miR-7160-3p, hsa-miR-7162-5p, hsa-miR-744-3p, hsa-miR-766-3p, hsa-miR-7703, hsa-miR-873-3p, hsa-miR-877-3p, hsa-miR-939-3p, hsa-miR-942-5p

microRNA set: FAM83F
